cellular response to lipid hydroperoxide
Gallus gallus, Gene Ontology annotations

Any process that results in a change in state or activity of a cell (in terms of movement, secretion, enzyme production, gene expression, etc.) as a result of a lipid hydroperoxide stimulus. Lipid hydroperoxide is the highly reactive primary oxygenated products of polyunsaturated fatty acids.

Identifier: GO:0071449
Synonyms: cellular response to LHPO
Parent terms: is a response to lipid hydroperoxide; is a cellular response to lipid; is a cellular response to hydroperoxide
Aspect: biological process
Evidence codes: IEA electronic annotation

Genes annotated directly (1):
- MGST1 (microsomal glutathione S-transferase 1): involved in, IEA
